# NFAT protein binding (GO:0051525)

Organism: Mus musculus
Source: miEAA, GO Annotations indirect mature

microRNAs (24):
mmu-miR-106b-5p, mmu-miR-10a-5p, mmu-miR-10b-5p, mmu-miR-124-3p, mmu-miR-1264-3p, mmu-miR-126a-3p, mmu-miR-126a-5p, mmu-miR-129-5p, mmu-miR-141-3p, mmu-miR-155-5p, mmu-miR-17-5p, mmu-miR-181a-5p, mmu-miR-1a-3p, mmu-miR-200b-3p, mmu-miR-200c-3p, mmu-miR-20a-5p, mmu-miR-210-3p, mmu-miR-22-3p, mmu-miR-27a-5p, mmu-miR-3064-3p, mmu-miR-324-3p, mmu-miR-467b-5p, mmu-miR-467e-5p, mmu-miR-467h
